RPS6KB1 (Homo sapiens): relations recorded in curated interaction databases

RPS6KB1 interacts with ACTA1 (BioGRID) [PMID 15149849]; AGR2 (BioGRID) [PMID 30575818]; AKT1 (IntAct/BioGRID) [PMID 11438723, 15149849, 25241761]; APEX1 (BioGRID) [PMID 28986522]; APLP2 (IntAct) [PMID 32814053]; APP (IntAct/BioGRID) [PMID 21832049, 32814053]; ATG16L1 (BioGRID) [PMID 37689310]; BICD1 (BioGRID) [PMID 28718761]; BICD2 (BioGRID) [PMID 28718761]; BTK (BioGRID) [PMID 16640565]; CANX (IntAct/BioGRID) [PMID 32707033]; CAPZA1 (BioGRID) [PMID 35831314]; CCT5 (BioGRID) [PMID 35831314]; CDC42 (IntAct) [PMID 11438723]; CLEC3B (IntAct/BioGRID) [PMID 21900206]; COASY (IntAct/BioGRID) [PMID 15589845]; CSNK2A1 (BioGRID) [PMID 16895915]; CSNK2B (BioGRID) [PMID 16895915]; CTBP1 (BioGRID) [PMID 36688959]; DDX5 (BioGRID) [PMID 35831314]; DEPTOR (BioGRID) [PMID 22017876]; DPPA4 (IntAct/BioGRID) [PMID 21900206]; DYNC1LI1 (BioGRID) [PMID 28718761]; EEF2K (BioGRID) [PMID 11500364]; EIF3B (IntAct/BioGRID) [PMID 16286006, 18423201, 21986499, 24396066].
RPS6KB1 interacts with EIF3C (BioGRID) [PMID 16286006]; EIF3F (BioGRID) [PMID 16286006, 24396066]; EIF3H (BioGRID) [PMID 16286006]; EIF4E (IntAct/BioGRID) [PMID 18423201]; ELAVL1 (BioGRID) [PMID 19322201]; EP300 (BioGRID) [PMID 19961954]; ESR2 (BioGRID) [PMID 29509190]; FBXO7 (BioGRID) [PMID 27503909]; GDA (BioGRID) [PMID 33961781]; GDI2P1 (BioGRID) [PMID 15249583, 16914728]; GFRA1 (BioGRID) [PMID 35831314]; GLI1 (IntAct) [PMID 22439934]; GRIA1 (BioGRID) [PMID 24706758]; GTF2I (BioGRID) [PMID 35831314]; HNF4A (BIND) [PMID 14988562]; HNRNPL (BioGRID) [PMID 28611215]; HOOK2 (IntAct) [PMID 34882091]; HSP90AA1 (BioGRID) [PMID 22939624]; HSP90AB1 (IntAct) [PMID 22939624]; HSPA4L (BioGRID) [PMID 35831314]; HTT (BioGRID) [PMID 23443539]; IER5 (IntAct) [PMID 26496226]; IMPDH2 (BioGRID) [PMID 35831314]; IRS1 (BioGRID) [PMID 18498745, 23045529]; IRS2 (BioGRID) [PMID 27742835].
RPS6KB1 interacts with JUP (BioGRID) [PMID 35831314]; KAT2B (BioGRID) [PMID 19961954]; KIR3DL1 (IntAct/BioGRID) [PMID 21988832]; LYN (BioGRID) [PMID 16640565]; MAPK8 (IntAct/BioGRID) [PMID 21988832, 23816567]; MAPKAP1 (BioGRID) [PMID 17043309]; MAPT (IntAct/BioGRID) [PMID 16364302, 17512525]; MAX (BIND) [PMID 12808131]; MCM5 (BioGRID) [PMID 35831314]; MDM2 (BioGRID) [PMID 20657550]; MTOR (BioGRID) [PMID 10567431, 10971657, 11914378, 12150925, 12150926, 12604610 and 17 more]; MXD1 (IntAct/DIP/BioGRID) [PMID 18451027]; MXI1 (BioGRID) [PMID 29507620]; MYC (BIND) [PMID 12808131]; NAA10 (BioGRID) [PMID 35831314]; NAE1 (BioGRID) [PMID 35831314]; NCBP1 (IntAct/BioGRID) [PMID 18423201]; NEDD4 (BioGRID) [PMID 19953087]; NFATC1 (BioGRID) [PMID 22113269]; NQO2 (BioGRID) [PMID 36736316]; NR1I2 (BioGRID) [PMID 19171678]; PAK1 (IntAct) [PMID 23175184]; PARN (BioGRID) [PMID 35831314]; PDGFRB (BioGRID) [PMID 16640565]; PDK1 (IntAct/BioGRID) [PMID 11733037, 17110931].
RPS6KB1 interacts with PDPK1 (IntAct/BioGRID) [PMID 11438723, 32876514]; PHLPP1 (IntAct) [PMID 21986499]; PHLPP2 (IntAct) [PMID 21986499]; PIK3R1 (IntAct) [PMID 10856136, 16030287, 32814053]; PIP4K2A (BioGRID) [PMID 12747804]; PLD2 (BioGRID) [PMID 16837165]; POLDIP3 (BioGRID) [PMID 15341740]; PPP2CA (IntAct) [PMID 11438723, 16899564]; PPP2R2A (BioGRID) [PMID 10200280, 16899564]; PPP2R2B (IntAct) [PMID 21075311]; PPP5C (IntAct/BioGRID) [PMID 26496610]; PRKCZ (BioGRID) [PMID 16931574]; PSAP (BioGRID) [PMID 35831314]; PSMD10 (BioGRID) [PMID 35831314]; RAC1 (IntAct) [PMID 11438723]; RAD50 (BioGRID) [PMID 35831314]; RBMX (BioGRID) [PMID 35831314]; RBX1 (BioGRID) [PMID 18279656]; RCC2 (BioGRID) [PMID 35831314]; RHEB (BioGRID) [PMID 18550814]; RICTOR (IntAct/BioGRID) [PMID 15809305, 25241761, 25273559]; RIN2 (BioGRID) [PMID 36736316]; RNF20 (BioGRID) [PMID 35831314]; RNF40 (BioGRID) [PMID 35831314]; RPS12 (BioGRID) [PMID 35831314].
RPS6KB1 interacts with RPS6 (BIND/IntAct/BioGRID) [PMID 11438723, 12586835, 12668683, 12867426, 17693255, 21460630]; RPTOR (IntAct/BioGRID) [PMID 12150926, 12604610, 15809305, 16837165, 19402821, 21071439 and 6 more]; SERPINH1 (BioGRID) [PMID 36736316]; SQSTM1 (BioGRID) [PMID 21981924]; SRC (BioGRID) [PMID 16640565]; STAT1 (BioGRID) [PMID 19553685]; STK11 (IntAct/BioGRID) [PMID 25241761]; SYK (BioGRID) [PMID 16640565]; TAF1 (BIND) [PMID 12808131]; TBK1 (BioGRID) [PMID 28716898]; TERT (BioGRID) [PMID 15843522]; TIPRL (BioGRID) [PMID 35831314]; TRAF4 (BioGRID) [PMID 12801526, 25738361]; TRIB2 (BioGRID) [PMID 24089522]; TRIM25 (BioGRID) [PMID 29117863]; TRIM67 (BioGRID) [PMID 36215168]; TUBB4A (BioGRID) [PMID 35271311]; UBA3 (BioGRID) [PMID 35831314]; UBL4A (IntAct/BioGRID) [PMID 28514442, 33961781]; UNG (IntAct) [PMID 32814053]; URI1 (BioGRID) [PMID 21397856]; USP11 (BioGRID) [PMID 29483509]; XPO1 (BioGRID) [PMID 16895915]; ZRANB1 (BioGRID) [PMID 35944360].